GO term: fibroblast migration
Species: Mus musculus
Database: Gene Ontology annotations
Description: Cell migration that is accomplished by extension and retraction of a fibroblast pseudopodium. A fibroblast is a connective tissue cell which secretes an extracellular matrix rich in collagen and other macromolecules.
Identifier: GO:0010761
Synonyms: fibroblast cell migration
Parent terms: is a ameboidal-type cell migration
Aspect: biological process
Evidence codes: IBA biological aspect of ancestor; IDA direct assay; IEA electronic annotation; IGI genetic interaction; IMP mutant phenotype; ISO sequence orthology; ISS sequence or structural similarity

Genes annotated directly (21):
- Arid5b (AT-rich interaction domain 5B): acts upstream of or within, IMP PMID:17143286
- Ccn3 (cellular communication network factor 3): involved in, ISS; IEA; ISO
- Esyt1 (extended synaptotagmin-like protein 1): involved in, IEA
- Esyt2 (extended synaptotagmin-like protein 2): acts upstream of or within, IMP PMID:25486202 | involved in, IEA
- Esyt3 (extended synaptotagmin-like protein 3): acts upstream of or within, IMP PMID:25486202 | involved in, IEA
- Fam114a1 (family with sequence similarity 114, member A1): acts upstream of or within, IMP PMID:35671117
- Ilk (integrin linked kinase): acts upstream of or within, IMP PMID:23658024
- Iqgap1 (IQ motif containing GTPase activating protein 1): acts upstream of or within, IGI with Lamtor2 PMID:24841562 | involved in, IBA
- Lamtor2 (late endosomal/lysosomal adaptor, MAPK and MTOR activator 2): acts upstream of or within, IDA PMID:24841562; IGI with Iqgap1 PMID:24841562; IMP PMID:24841562
- Pdlim1 (PDZ and LIM domain 1 (elfin)): involved in, ISO; IEA
- Pip5k1a (phosphatidylinositol-4-phosphate 5-kinase, type 1 alpha): acts upstream of or within, IMP (results in movement of fibroblast) PMID:15870270
- Plec (plectin): involved in, IMP PMID:16344482
- Pml (promyelocytic leukemia): involved in, IMP PMID:23555679
- Pmp22 (peripheral myelin protein 22): acts upstream of or within, IMP PMID:25429154
- Schip1 (schwannomin interacting protein 1): acts upstream of or within, IMP PMID:17143286
- Sgpl1 (sphingosine phosphate lyase 1): acts upstream of or within, IMP PMID:17143286
- Spag6l (sperm associated antigen 6-like): acts upstream of or within, IMP (occurs in fibroblast) PMID:26585507
- Syne2 (spectrin repeat containing, nuclear envelope 2): acts upstream of or within, IMP PMID:18477613
- Tmem201 (transmembrane protein 201): acts upstream of or within, IMP PMID:22349700
- Tns1 (tensin 1): acts upstream of or within, IMP (results in movement of fibroblast) PMID:11792844 | involved in, IBA
- Zfand5 (zinc finger, AN1-type domain 5): acts upstream of or within, IMP PMID:17143286
